Organism: Homo sapiens
Source: TransmiR v3, ChIP-seq

Level 1: binding at a predicted promoter (304):
hsa-let-7a-3 hsa-let-7b hsa-let-7e hsa-let-7i hsa-mir-101-2 hsa-mir-10393 hsa-mir-10396a hsa-mir-10396b hsa-mir-10397 hsa-mir-10401 hsa-mir-10526 hsa-mir-10a hsa-mir-11401 hsa-mir-1208 hsa-mir-12115 hsa-mir-12118 hsa-mir-12122 hsa-mir-12133 hsa-mir-12135 hsa-mir-12136 hsa-mir-1237 hsa-mir-1243 hsa-mir-1244-1 hsa-mir-1249 hsa-mir-1255a
hsa-mir-125a hsa-mir-125b-1 hsa-mir-1260b hsa-mir-1273c hsa-mir-1284 hsa-mir-129-1 hsa-mir-1293 hsa-mir-1296 hsa-mir-1301 hsa-mir-1302-10 hsa-mir-1302-8 hsa-mir-141 hsa-mir-144 hsa-mir-151a hsa-mir-153-1 hsa-mir-153-2 hsa-mir-1538 hsa-mir-181c hsa-mir-181d hsa-mir-1827 hsa-mir-1976 hsa-mir-200c hsa-mir-211 hsa-mir-2115 hsa-mir-221
hsa-mir-222 hsa-mir-2355 hsa-mir-23a hsa-mir-24-2 hsa-mir-2467 hsa-mir-26b hsa-mir-27a hsa-mir-29b-2 hsa-mir-29c hsa-mir-30b hsa-mir-30d hsa-mir-3122 hsa-mir-3124 hsa-mir-3132 hsa-mir-3135a hsa-mir-3137 hsa-mir-3145 hsa-mir-3148 hsa-mir-3150b hsa-mir-3151 hsa-mir-3155a hsa-mir-3159 hsa-mir-3160-1 hsa-mir-3183 hsa-mir-3188
hsa-mir-3190 hsa-mir-3193 hsa-mir-3194 hsa-mir-3198-2 hsa-mir-32 hsa-mir-320b-2 hsa-mir-320e hsa-mir-330 hsa-mir-339 hsa-mir-3529 hsa-mir-3605 hsa-mir-3614 hsa-mir-3619 hsa-mir-3648-1 hsa-mir-3648-2 hsa-mir-3650 hsa-mir-3657 hsa-mir-3660 hsa-mir-3665 hsa-mir-3675 hsa-mir-3679 hsa-mir-3680-2 hsa-mir-3688-2 hsa-mir-3689a hsa-mir-3689b
hsa-mir-3689c hsa-mir-3689d-1 hsa-mir-3689d-2 hsa-mir-3689e hsa-mir-3689f hsa-mir-3908 hsa-mir-3913-1 hsa-mir-3913-2 hsa-mir-3914-1 hsa-mir-3919 hsa-mir-3921 hsa-mir-3926-2 hsa-mir-3927 hsa-mir-3941 hsa-mir-3942 hsa-mir-3943 hsa-mir-3975 hsa-mir-4252 hsa-mir-4256 hsa-mir-4257 hsa-mir-4260 hsa-mir-4269 hsa-mir-4276 hsa-mir-4280 hsa-mir-4285
hsa-mir-4289 hsa-mir-4290 hsa-mir-4298 hsa-mir-4304 hsa-mir-4310 hsa-mir-4420 hsa-mir-4422 hsa-mir-4425 hsa-mir-4437 hsa-mir-4439 hsa-mir-4440 hsa-mir-4441 hsa-mir-4442 hsa-mir-4455 hsa-mir-4457 hsa-mir-4465 hsa-mir-4469 hsa-mir-4477a hsa-mir-4477b hsa-mir-4484 hsa-mir-4489 hsa-mir-4496 hsa-mir-4497 hsa-mir-4505 hsa-mir-4511
hsa-mir-4513 hsa-mir-451a hsa-mir-4526 hsa-mir-4530 hsa-mir-4632 hsa-mir-4645 hsa-mir-4648 hsa-mir-4654 hsa-mir-4655 hsa-mir-4659b hsa-mir-4664 hsa-mir-4666a hsa-mir-4668 hsa-mir-4669 hsa-mir-4672 hsa-mir-4674 hsa-mir-4678 hsa-mir-4680 hsa-mir-4688 hsa-mir-4696 hsa-mir-4697 hsa-mir-4710 hsa-mir-4728 hsa-mir-4732 hsa-mir-4736
hsa-mir-4738 hsa-mir-4746 hsa-mir-4747 hsa-mir-4752 hsa-mir-4761 hsa-mir-4763 hsa-mir-4772 hsa-mir-4787 hsa-mir-4796 hsa-mir-4803 hsa-mir-492 hsa-mir-4999 hsa-mir-5010 hsa-mir-5087 hsa-mir-5093 hsa-mir-5186 hsa-mir-5188 hsa-mir-5189 hsa-mir-5190 hsa-mir-5194 hsa-mir-5196 hsa-mir-548aa-2 hsa-mir-548at hsa-mir-548au hsa-mir-548c
hsa-mir-548h-2 hsa-mir-548o hsa-mir-548s hsa-mir-548u hsa-mir-548z hsa-mir-551a hsa-mir-551b hsa-mir-556 hsa-mir-5579 hsa-mir-5583-1 hsa-mir-568 hsa-mir-5684 hsa-mir-5696 hsa-mir-5698 hsa-mir-5705 hsa-mir-5707 hsa-mir-5787 hsa-mir-582 hsa-mir-584 hsa-mir-595 hsa-mir-597 hsa-mir-604 hsa-mir-606 hsa-mir-6073 hsa-mir-6076
hsa-mir-6077 hsa-mir-6080 hsa-mir-6090 hsa-mir-6124 hsa-mir-6127 hsa-mir-6132 hsa-mir-615 hsa-mir-619 hsa-mir-629 hsa-mir-639 hsa-mir-646 hsa-mir-649 hsa-mir-6504 hsa-mir-6512 hsa-mir-6513 hsa-mir-6514 hsa-mir-6529 hsa-mir-659 hsa-mir-661 hsa-mir-6716 hsa-mir-6717 hsa-mir-6719 hsa-mir-6721 hsa-mir-6724-1 hsa-mir-6724-2
hsa-mir-6724-3 hsa-mir-6724-4 hsa-mir-6730 hsa-mir-6731 hsa-mir-6732 hsa-mir-6740 hsa-mir-6741 hsa-mir-6746 hsa-mir-6775 hsa-mir-6785 hsa-mir-6788 hsa-mir-6794 hsa-mir-6795 hsa-mir-6796 hsa-mir-6810 hsa-mir-6813 hsa-mir-6822 hsa-mir-6823 hsa-mir-6826 hsa-mir-6832 hsa-mir-6835 hsa-mir-6836 hsa-mir-6843 hsa-mir-6853 hsa-mir-6859-1
hsa-mir-6859-2 hsa-mir-6861 hsa-mir-6874 hsa-mir-6877 hsa-mir-6880 hsa-mir-6889 hsa-mir-7-3 hsa-mir-708 hsa-mir-7109 hsa-mir-7845 hsa-mir-7846 hsa-mir-7850 hsa-mir-7854 hsa-mir-7855 hsa-mir-7973-2 hsa-mir-7977 hsa-mir-8057 hsa-mir-8066 hsa-mir-8072 hsa-mir-8082 hsa-mir-8086 hsa-mir-8089 hsa-mir-885 hsa-mir-9-1 hsa-mir-9-2
hsa-mir-9-3 hsa-mir-938 hsa-mir-9898 hsa-mir-99b

Level 2: binding at a promoter supported by high-throughput data (118):
hsa-mir-6891, hsa-mir-7-1, hsa-mir-769, hsa-mir-146a, hsa-mir-1302-4, hsa-mir-3909, hsa-mir-640, hsa-mir-100, hsa-mir-3152, hsa-mir-4435-1, hsa-mir-6816, hsa-mir-7160, hsa-mir-3914-2, hsa-let-7c, hsa-mir-4506, hsa-mir-4756, hsa-mir-1200, hsa-mir-126, hsa-mir-25, hsa-mir-7703, hsa-mir-4769, hsa-let-7f-1, hsa-mir-4451, hsa-mir-3945, hsa-mir-378e,
hsa-mir-3177, hsa-mir-30e, hsa-mir-637, hsa-mir-4479, hsa-mir-4448, hsa-mir-613, hsa-mir-6819, hsa-mir-600, hsa-mir-326, hsa-mir-6774, hsa-mir-6847, hsa-mir-199a-2, hsa-mir-7848, hsa-mir-22, hsa-mir-26a-2, hsa-mir-3128, hsa-mir-6802, hsa-mir-5692b, hsa-mir-3142, hsa-let-7d, hsa-mir-199b, hsa-mir-1915, hsa-mir-486-1, hsa-mir-589, hsa-mir-6771,
hsa-mir-215, hsa-let-7a-2, hsa-mir-4748, hsa-mir-4452, hsa-mir-106b, hsa-mir-194-1, hsa-mir-125b-2, hsa-mir-1302-5, hsa-mir-4714, hsa-mir-4676, hsa-mir-638, hsa-mir-576, hsa-mir-5690, hsa-mir-4480, hsa-mir-6798, hsa-mir-185, hsa-mir-6804, hsa-mir-6766, hsa-mir-6125, hsa-mir-658, hsa-mir-4485, hsa-mir-4517, hsa-mir-4673, hsa-mir-3940, hsa-mir-6793,
hsa-mir-548bb, hsa-mir-6859-3, hsa-mir-4518, hsa-mir-4445, hsa-mir-342, hsa-mir-6718, hsa-mir-5088, hsa-mir-3154, hsa-mir-4435-2, hsa-mir-4800, hsa-mir-6772, hsa-mir-4764, hsa-mir-21, hsa-mir-4512, hsa-mir-3134, hsa-mir-628, hsa-mir-571, hsa-mir-6892, hsa-mir-1303, hsa-mir-4281, hsa-mir-128-1, hsa-mir-6833, hsa-mir-3162, hsa-mir-3922, hsa-mir-99a,
hsa-mir-3115, hsa-let-7a-1, hsa-mir-93, hsa-mir-6866, hsa-mir-1273d, hsa-mir-6803, hsa-mir-6516, hsa-mir-103a-2, hsa-mir-7847, hsa-mir-30c-1, hsa-mir-214, hsa-mir-6878, hsa-mir-6728, hsa-mir-4470, hsa-mir-671, hsa-mir-1229, hsa-mir-3910-2, hsa-mir-4799

Transcription factor: DPF2 (double PHD fingers 2)
